# RSC complex

Organism: Homo sapiens
Source: Enrichr library Jensen COMPARTMENTS
Set type: proteins located in a subcellular compartment
Resource: http://compartments.jensenlab.org/

Genes (146):
SMARCA1, RNF31, DEFA1B, CHMP4B, CRX, BCAS2, DMXL1, FTO, PREP, CORIN, BANF1, RRAD, EIF2B2, PDCD6, TADA2A, XK, LSM1, H4C12, SLC12A3, ATXN2, VSX2, HOMER1, H2AC18, CHD1, BDP1,
H4C1, CYLD, TES, APOBEC3G, H4C15, TENT4A, MADD, H4C16, RNF20, NFKB1, COL11A2, H4C11, TADA3, SMARCC1, H2AZ1, H4C9, H4C13, ARHGEF1, EIF2B4, IL31RA, PATL1, SETD1A, PBRM1, SPATA2, UBD,
AADAT, SMARCB1, H4C4, SCIN, H2AC20, IL17RC, LAMA1, CTSZ, DCP2, H2AX, ALDOC, RAB18, DDX5, H4C3, H2AB1, CHML, RBCK1, VAULT, CA1, DIAPH2, ABRA, MSC, HDAC2, H4C5, GCDH,
FRZB, SMARCA2, DIAPH3, SMARCD1, FXYD5, MMRN1, SMARCC2, EDF1, CFP, STS, H4C8, TESC, RORB, SGPL1, SAMHD1, HDAC3, KAT2B, H2BC21, H4C6, PRPF3, PDE6B, H1-0, SMARCA4, DHX8, ZNF263,
CHM, MRPL58, MRE11, MIR7-3HG, POLR3D, POLR2E, TNFRSF1A, HDAC8, THOP1, ASPH, DDX6, MATN3, SLC25A3, DDX17, GART, SMARCA5, DEFA1, ZNF24, OTULIN, RMRP, LCP1, SMARCD2, MED28, SMARCD3, FGF13,
H4C14, MYCBP2, H4C2, SARS2, OGG1, TYRO3, VPS4B, RAB13, CDK7, SETD2, XRN1, H1-1, KAT2A, SSU72, REPIN1, PYDC1, ATR, ZZZ3, YEATS4, SLC22A12, PAX6
